Organism: Homo sapiens
Source: Orphanet rare diseases and associated genes

Associated genes (1):
- F8 (coagulation factor VIII): disease-causing germline mutation(s), PMID:20301578

Disease: Mild hemophilia A
A mild form of hemophilia A characterized by a small deficiency of factor VIII (biological activity between 5 and 40 IU/dL) leading to abnormal bleeding as a result of minor injuries or following surgery or tooth extraction. Spontaneous hemorrhages do not occur. Patients may be also labeled as having mild hemophilia A if they have a FVIII >40 IU/dL and a DNA change in the F8 gene and one of the following: (i) a family member with the same DNA change and FVIII of <40 IU/dL, and the DNA change is found in <1% of the population; and (ii) the international databases list the DNA change as being associated with hemophilia A and <40 IU/dL FVIII. The condition may affect males and female carriers of disease-causing mutations.
Identifier: ORPHA:169808
Parent terms: is a Hemophilia A
